Organism: Macaca mulatta
Source: Gene Ontology annotations
Aspect: cellular component
Evidence codes: IBA biological aspect of ancestor; IEA electronic annotation

Genes annotated directly (4):
- AIM2 (absent in melanoma 2): part of, IBA; IEA
- CASP12 (caspase 12): part of, IBA
- LOC706568 (caspase-1): part of, IBA
- PYCARD (PYD and CARD domain containing): part of, IEA

GO term: AIM2 inflammasome complex
An inflammasome complex that consists of AIM2, ASC, and caspase-1. AIM2 is a member of the HN-200 protein family that appears to be the sensor of cytosolic double-stranded DNA.
Identifier: GO:0097169
Parent terms: is a canonical inflammasome complex
